# Abnormal Granulosa Cell Morphology MP:0008868

Organism: Mus musculus
Source: Enrichr library MGI Mammalian Phenotype Level 4 2024
Set type: genes associated with a phenotype
Resource: http://www.informatics.jax.org/

Genes (15):
Casp3 Cdkn1b Clpp Fads2 Fmr1 Fshr Gas2 Gja1 Hmmr Mex3b Nlrp2 Npc1 Prop1 Wt1 Zp1
